Phenotype: absent retrotympanic process
Species: Mus musculus
Database: Mouse Genome Informatics, Mammalian Phenotype annotations of single-gene genotypes
Description: absence of the posterior extension of the squamosal bone that normally lies just above the incus
Identifier: MP:0030120
Parent terms: is a abnormal retrotympanic process morphology

Genes whose perturbation gives this phenotype (1):
- Bmper (BMP-binding endothelial regulator): Bmper<tm1Ysas>/Bmper<tm1Ysas> PMID:17035289
